# DENR

Organism: Homo sapiens
Source: miEAA, miRTarBase mature

microRNAs (45):
- hsa-let-7b-5p
- hsa-miR-106b-3p
- hsa-miR-1185-5p
- hsa-miR-1233-5p
- hsa-miR-148a-3p
- hsa-miR-15b-5p
- hsa-miR-190a-3p
- hsa-miR-204-5p
- hsa-miR-211-5p
- hsa-miR-221-3p
- hsa-miR-3183
- hsa-miR-3187-3p
- hsa-miR-3679-5p
- hsa-miR-425-5p
- hsa-miR-4287
- hsa-miR-4435
- hsa-miR-4453
- hsa-miR-4469
- hsa-miR-4529-5p
- hsa-miR-4538
- hsa-miR-4685-3p
- hsa-miR-4701-5p
- hsa-miR-4723-3p
- hsa-miR-4757-5p
- hsa-miR-485-5p
- hsa-miR-548s
- hsa-miR-588
- hsa-miR-6125
- hsa-miR-6134
- hsa-miR-615-3p
- hsa-miR-665
- hsa-miR-6744-3p
- hsa-miR-6768-3p
- hsa-miR-6769b-3p
- hsa-miR-6778-5p
- hsa-miR-6832-3p
- hsa-miR-6845-3p
- hsa-miR-6867-3p
- hsa-miR-6884-5p
- hsa-miR-6894-5p
- hsa-miR-7110-3p
- hsa-miR-7113-3p
- hsa-miR-7162-3p
- hsa-miR-7854-3p
- hsa-miR-877-3p
